# TG(20:3n6/22:4(7Z,10Z,13Z,16Z)/22:4(7Z,10Z,13Z,16Z))

Organism: Homo sapiens
Source: Harmonizome dataset HMDB Metabolites of Enzymes
Set type: metabolite
Association: protein-metabolite associations by manual literature curation
Measurement: association by literature curation

Genes (34):
APOA1, APOA4, APOA5, APOB, APOC3, APOE, CD36, CEL, CES1, CETP, CPT1A, CPT1B, CPT2, DGAT1, DGAT2, LIPA, LIPC, LIPE, LIPF, LIPG, LPL, MGLL, MOGAT1, MOGAT2, MOGAT3,
MTTP, P4HB, PLB1, PNLIP, PNLIPRP1, PNLIPRP2, PNPLA3, PNPLA4, SLC27A1

Link: http://www.hmdb.ca/metabolites/HMDB53908
